positive regulation of catabolic process (GO:0009896)
Caenorhabditis elegans, WormEnrichr library GO Biological Process 2018

Set type: genes annotated to a Gene Ontology biological process

Genes (9):
- apr-1 (Adenomatous polyposis coli protein;Adenomatous polyposis coli protein-related protein 1)
- hecw-1 (E3 ubiquitin-protein ligase hecw-1)
- mbk-2 (Dual specificity tyrosine-phosphorylation-regulated kinase mbk-2)
- oaz-1 (Ornithine decarboxylase antizyme)
- sma-4 (Dwarfin sma-4;MH2 domain-containing protein)
- sma-6 (Serine/threonine-protein kinase receptor sma-6)
- swah-1 (ANK_REP_REGION domain-containing protein)
- wwp-1 (E3 ubiquitin-protein ligase wwp-1)
- Y92H12A.2 (E3 ubiquitin-protein ligase;HECT-type E3 ubiquitin transferase)
